# response to lipoteichoic acid

Organism: Homo sapiens
Source: Harmonizome dataset GO Biological Process Annotations 2023
Set type: biological process
Association: gene-biological process associations from curated gene annotations
Measurement: association by literature curation

Any process that results in a change in state or activity of an organism (in terms of movement, secretion, enzyme production, gene expression, etc.) as a result of a lipoteichoic acid stimulus; lipoteichoic acid is a major component of the cell wall of gram-positive bacteria and typically consists of a chain of glycerol-phosphate repeating units linked to a glycolipid anchor. (Gene Ontology, GO_0070391)

Genes (6):
CD14, EHHADH, MAPK14, RELA, TIRAP, TLR2

Link: http://amigo.geneontology.org/amigo/term/GO_0070391
